PCDHA12
Homo sapiens, miEAA, miRTarBase mature

microRNAs (2):
- hsa-miR-181a-5p
- hsa-miR-221-3p
